# carbohydrate derivative metabolic process

Organism: Danio rerio
Source: ZFIN single-gene phenotypes, by affected structure or process
Aspect: biological process

The chemical reactions and pathways involving carbohydrate derivative.

Genes whose perturbation gives this phenotype (1):
- adpgk (ADP dependent glucokinase): (decreased occurrence) AB + MO2-adpgk ZDB-PUB-191005-6; (decreased occurrence) AB + MO1-adpgk ZDB-PUB-191005-6

Further genes annotated to more specific terms (30):
- fabp3 (fatty acid binding protein 3, muscle and heart)
- etfdh (electron transfer flavoprotein dehydrogenase)
- smn1 (survival of motor neuron 1, telomeric)
- st3gal5 (ST3 beta-galactoside alpha-2,3-sialyltransferase 5)
- mpi (mannose phosphate isomerase)
- sigmar1 (sigma receptor chaperone 1)
- cog4 (component of oligomeric golgi complex 4)
- pmm2 (phosphomannomutase 2)
- crppa (CDP-L-ribitol pyrophosphorylase A)
- dlst (dihydrolipoamide S-succinyltransferase)
- tmem165 (transmembrane protein 165)
- ugdh (UDP-glucose 6-dehydrogenase)
- gpc4 (glypican 4)
- slc35b2 (solute carrier family 35 member B2)
- prdx3 (peroxiredoxin 3)
- ext2 (exostosin glycosyltransferase 2)
- mrpl24 (mitochondrial ribosomal protein L24)
- tp53 (tumor protein p53)
- b3gat3 (beta-1,3-glucuronyltransferase 3 (glucuronosyltransferase I))
- scn1lab (sodium channel, voltage-gated, type I like, alpha b)
- chsy1 (chondroitin sulfate synthase 1)
- trappc11 (trafficking protein particle complex subunit 11)
- cox7a1 (cytochrome c oxidase subunit 7A1)
- uxs1 (UDP-glucuronate decarboxylase 1)
- fkrp (fukutin related protein)
- fam20b (FAM20B glycosaminoglycan xylosylkinase)
- nme2b.2 (NME/NM23 nucleoside diphosphate kinase 2b, tandem duplicate 2)
- nme2b.1 (NME/NM23 nucleoside diphosphate kinase 2b, tandem duplicate 1)
- gmppb (GDP-mannose pyrophosphorylase B)
- extl3 (exostosin like glycosyltransferase 3)

Identifier: GO:1901135
Synonyms: carbohydrate derivative metabolism
Parent terms: is a metabolic process
Child terms with annotated genes: aminoglycan metabolic process (6); amino sugar metabolic process (1); glycoprotein metabolic process (14); ribose phosphate metabolic process (12); carbohydrate derivative catabolic process (5); carbohydrate derivative biosynthetic process (24); lipooligosaccharide metabolic process (2); liposaccharide metabolic process (1)
